Organism: Homo sapiens
Source: Orphanet rare diseases and associated genes

Associated genes (1):
- LYST (lysosomal trafficking regulator): disease-causing germline mutation(s) (loss of function), PMID:20368792

Disease: Chédiak-Higashi syndrome
Chédiak-Higashi syndrome (CHS) is a rare severe genetic disorder generally characterized by partial oculocutaneous albinism (OCA), severe immunodeficiency, mild bleeding, neurological dysfunction and lymphoproliferative disorder. A classic, early-onset form and an attenuated, later-onset form (Atypical CHS) have been described.
Identifier: ORPHA:167
Parent terms: is a Disorder of lysosomal-related organelles; is a Syndromic oculocutaneous albinism; is a Genetic immune deficiency with skin involvement; is a Rare hereditary disease with peripheral neuropathy; is a Genetic neurodegenerative disease; is a Dense granule disease; is a Primary hemophagocytic lymphohistiocytosis with hypopigmentation; is a Rare neurodegenerative disease; is a Immune deficiency with skin involvement
